Organism: Homo sapiens
Source: DSigDB
Evidence: ChEMBL activity

Targets (27):
- APEX1 (apurinic/apyrimidinic endodeoxyribonuclease 1): Potency 3162.3 nM
- ATAD5 (ATPase family AAA domain containing 5): Potency 16353.5 nM
- BAZ2B (bromodomain adjacent to zinc finger domain 2B): Potency 56234.1 nM
- CACNA1H (calcium voltage-gated channel subunit alpha1 H): EC50 3990.0 nM
- CBX1 (chromobox 1): Potency 50118.7 nM
- CYP1A2 (cytochrome P450 family 1 subfamily A member 2): AC50 19.95 nM
- CYP2C19 (cytochrome P450 family 2 subfamily C member 19): Potency 3162.3 nM; AC50 3162.28 nM; Potency 6309.6 nM
- CYP2D6 (cytochrome P450 family 2 subfamily D member 6 (gene/pseudogene)): AC50 6309.57 nM; Potency 31622.8 nM; Potency 6309.6 nM
- CYP3A4 (cytochrome P450 family 3 subfamily A member 4): AC50 158.49 nM; Potency 158.5 nM; Potency 398.1 nM
- DRD1 (dopamine receptor D1): Potency 10000.0 nM
- EHMT2 (euchromatic histone lysine methyltransferase 2): Potency 21192.3 nM
- FEN1 (flap structure-specific endonuclease 1): Potency 10621.3 nM
- GAA (alpha glucosidase): Potency 35481.3 nM
- GMNN (geminin DNA replication inhibitor): Potency 7079.5 nM
- HBB (hemoglobin subunit beta): Potency 12589.3 nM; Potency 31622.8 nM
- HIF1A (hypoxia inducible factor 1 subunit alpha): Potency 5011.9 nM
- KDM4E (lysine demethylase 4E): Potency 12589.3 nM
- MAPT (microtubule associated protein tau): Potency 10000.0 nM; Potency 11220.2 nM
- NFE2L2 (NFE2 like bZIP transcription factor 2): Potency 7307.8 nM
- POLB (DNA polymerase beta): Potency 15848.9 nM; Potency 3981.1 nM
- PTBP1 (polypyrimidine tract binding protein 1): Potency 31622.8 nM
- RECQL (RecQ like helicase): Potency 10000.0 nM; Potency 4466.8 nM
- STAT6 (signal transducer and activator of transcription 6): Potency 15848.9 nM
- TDP1 (tyrosyl-DNA phosphodiesterase 1): Potency 50118.7 nM
- THPO (thrombopoietin): Potency 10000.0 nM
- TOP2A (DNA topoisomerase II alpha)
- TP53 (tumor protein p53): Potency 10000.0 nM; Potency 12589.3 nM

Compound: ellipticine
